D-arabinono-1,4-lactone oxidase activity
Gallus gallus, Gene Ontology annotations

Catalysis of the reaction: D-arabinono-1,4-lactone + O2 = dehydro-D-arabinono-1,4-lactone + H2O2 + H+.

Identifier: GO:0003885
Parent terms: is a oxidoreductase activity, acting on the CH-OH group of donors, oxygen as acceptor
Aspect: molecular function
Evidence codes: IEA electronic annotation

Genes annotated directly (1):
- LOC770996 (L-gulonolactone oxidase-like): enables, IEA
